# AT2G40260 binding targets (part 2 of 2)

Organism: Arabidopsis thaliana
Source: Plant Cistrome DAP-seq (O'Malley et al. 2016)
Assay: DAP-seq on PCR-amplified, unmethylated leaf genomic DNA
Peaks: 16482
Target rule: peak summit from 1,000 bp upstream to 200 bp downstream of the gene start

Genes with a peak near their start, continued:
AT5G44770, BGLU15, AT4G26010, PUB26, EDA39, AT4G18180, AT5G61100, LCR10, AT1G22230, NDB3, AT1G59740, MBD02, LSM6A, AT4G01210, AT3G60286, AT2G40095, AT3G43580, AT1G33970, MED32, AT3G04210, AT1G72910, AAE5, AT1G14500, AT3G46380, AT5G37550,
AT5G38680, CYP705A23, SIP4, BEN1, AT3G53890, AT4G12580, AT1G28540, AT5G51310, AT4G13230, UGT78D2, AT2G19270, EPF2, AT1G61710, AT4G38700, AT5G56730, AT5G19350, GSR2, AT3G25013, TMT2, AT2G16630, AT1G18900, GA20OX2, AT1G29710, AT4G01040, UBQ10,
AT5G19090, NIP6;1, AT1G21670, AT5G59360, ORC2, AT5G38390, AT3G58270, SPPL2, UGT84A1, PUX3, SKS1, AT5G49435, AT2G29840, AT2G04230, AT5G04840, CYP82C3, UGLYAH, AT4G30600, AT2G10950, LCR, HDS, FUT11, AT2G12400, AT3G03790, AT4G11860,
AT2G40995, BUB3.1, SIGE, PHT1;5, AT1G26762, BRC1, GYRA, AT3G62060, PGR5-LIKE A, SHA1, AT1G15120, MEE29, AT5G37670, AT1G49030, POLD4, PLA2-BETA, AT5G03230, AT2G35730, AT1G30290, KCS17, AT5G20670, AT1G12790, AT5G02440, AT2G41890, AT3G23900,
AT4G33490, DLAH, GONST1, SCPL9, AT5G52410, GAMMA-VPE, FLA21, AT1G22320, AT5G48480, PYL6, AT5G38840, bZIP42, AT1G47730, AT3G50780, AT2G23520, ARA1, EMB2768, AT2G39620, ABCG4, AT4G35870, TOPP4, AT5G54890, UGT73B1, AT3G62650, PDCB3,
ADT5, AT2G38465, AT1G76510, SVR1, AGL83, TBL1, AT2G23060, AT2G47010, TT10, AT1G02952, AT1G43140, AT3G45760, PEX11D, AT5G18950, AT2G22425, AT4G10860, AT1G78550, AT1G73580, AT1G17744, RBP45A, BAG1, AT5G04010, CRF1, POB1, ARV1,
AT3G07260, AT1G57613, BGLU8, AT3G24700, AT3G24216, AT5G49710, AT2G32430, TIC, PEPR1, LCR73, MSS3, CYC1BAT, AT3G52730, AT1G15370, AT5G16740, AT5G11650, MEE27, AT5G11080, AT3G02700, AT5G53830, AT2G33840, AT5G61970, CXE5, AT1G77200, AT5G05600,
AT5G11070, AT4G22165, MENG, VAMP723, AT3G25240, NANA, AT1G17147, AT3G05430, AT2G18010, AT1G54530, SKP2A, AT3G24240, AGP15, AT3G14172, AT1G47740, AT2G22750, AT3G01260, AT5G45960, TPR6, SUB, AT4G31270, AT1G26200, FAF2, IKU1, iqd17,
MUB6, RSL4, AT2G41905, AT1G75200, SP1L3, TFL1, SUN2, PAL4, AT5G39390, AT4G27850, NRPA1, AT4G25780, PDE320, AT4G22000, SLD5, DRD1, MSL3, CYP86A7, MEF20, PP2C5, GSO1, SOT18, PTM, AT5G09670, AT5G24990,
LCR76, AT1G10530, PP2-B11, AT5G28740, FRA1, AT4G05270, EXT12, AT3G43230, AT3G11370, AT1G14120, AT3G25720, AT3G17750, AT5G22160, AT5G06670, HD2B, AT3G61290, CRCK3, AT2G29300, LTPG1, AT3G25590, AT3G43623, AT1G12665, AT1G74929, AT1G07705, IDD11,
AT3G51090, NF-YC12, AT5G50350, AT5G10580, IRX9, ARA4, AHA10, AT4G10870, WRKY53, AGL26, AT4G16024, NRPB8B, CYP76C5, MYB305, AT1G12600, AT2G33630, AT2G41640, AT1G09245, SDG20, CPR1, LBO1, RBL3, AUL1, AT3G54930, NRT1:2,
CPK21, AT5G42360, AT5G08440, AT1G17340, KAO2, AT5G48610, AT5G27930, AT2G45126, ABCG30, AT1G65900, MYB28, XTH28, AT2G40120, ATSAC1B, AT3G06530, AT1G14730, FD, AT5G16375, AT1G14070, UGT71B5, NPC5, AT1G74730, AT2G31700, AT3G49790, AT2G30890,
AT2G16225, AT2G04700, AT4G32270, ATX1, AT4G00350, GIP1, AT5G01230, AT1G23130, AT3G46904, AT4G09100, AT1G68580, AT3G02460, ZPR1, GDU6, MIOX2, VPS46.1, HAM1, AT4G23740, AT1G66900, VAMP728, AT1G30640, VPS60.1, AT5G17210, AT1G61930, AT5G28300,
KLCR2, ASB1, AT4G31240, AT5G03120, NAC095, UBC37, AT3G51075, AT5G45280, AT3G14560, AT3G13700, AT3G22040, HMG1, SBT3.3, AT5G67150, FPF1, AGP12, AT4G24170, AT2G31945, AT2G27260, NAC077, AT5G01380, EIP9, AT1G06900, GATA20, URE,
HMT-1, AT4G21060, AT1G23460, MAP65-2, AT5G47980, ATFP8, KCS16, AT1G34770, AT4G27620, AT5G45240, AT5G25754, AT3G11740, AT5G41900, AT1G09730, AT3G49550, AT1G65780, CKS2, CYP72A14, AT3G24000, NPQ1, AT5G11580, HINT 2, ACR8, AT3G46700, RING1A,
AT2G19080, AT2G37030, AT4G33080, AT5G35180, AT4G06534, NUDT10, AT5G62240, MYB119, AT3G46470, GSTF6, AT3G24020, AT2G24390, NdhL, SCRL3, AT4G13575, AT3G21910, TCL2, AT1G74330, AT3G53775, AT1G56350, BBX19, ASHH4, AT3G58250, AT5G22720, AT3G57157,
AT1G04930, AT5G60080, AT5G38890, AT1G71370, AT1G49730, AT4G03120, RSH2, AT2G39610, AT3G54880, AT1G61790, CASP4, AT3G05270, MFDX1, AT2G20270, NEDD1, AT2G41550, AT3G45490, AT3G52870, CKS1, AT1G69150, AT1G21722, AT4G32265, AT3G30230, AT1G27540, AT2G46550,
AT1G76640, HOT5, AT3G46050, AT3G23530, MEE51, AT1G64583, AT5G63700, PP2-B5, RLP27, CW9, AT4G01670, AT5G24350, BGLU44, AT1G28640, AT1G52800, AT2G35382, YKT61, AT2G25697, AT2G38710, SAUL1, AT5G33370, AT3G07830, RABG3c, AT4G14980, ILR2,
AT2G04220, AT4G31248, AT4G22940, Hop3, RALFL6, AT4G10720, ATL6, AT5G47790, AT5G56840, AT1G26799, AT3G15650, Tudor1, AT1G30795, GAUT15, APEM9, AT2G44700, AT1G53635, NAC032, AT1G64470, WOX1, PAHX, MYB97, AT4G23760, AT5G11570, AT1G28760,
AT4G02220, TRFL10, AT2G40360, KRP2, AT4G10507, AT1G56060, AT4G08176, CDS2, AT5G14880, rps15ab, AT2G34580, ESR1, LRL2, AT3G49744, AT3G03770, RLK4, FHA2, AT3G45440, AT5G12010, WTF1, AT5G57700, ATSK12, AT5G48660, SQE2, AT1G75460,
MEE59, AT5G37760, AT5G62570, LTP3, AT5G10745, INO, AT5G19970, AT4G39170, AT2G19420, OXS2, AT2G19410, AT2G29065, AT4G18380, AT1G54880, AT1G14170, TLP11, AT1G42470, AT2G43255, ALB3, HAK5, AT4G22120, AT2G35920, AT5G48650, TUB2, AT3G12775,
AT3G02450, AT5G16460, CER4, AT1G11240, AT4G27590, AT3G19630, PTP1, CYP710A4, NTT1, AT5G34829, CYS1, AT3G29152, AT3G09960, AT2G22400, MYB78, COR15A, AT1G17615, AT3G04180, AT1G20460, MC4, AT1G02260, AT1G14600, AT3G51120, AT2G38640, AT3G49810,
AT4G21630, AT3G52980, AT3G07720, AT1G51340, AT4G03250, AT2G34730, SDR4, AT4G08310, AT1G05330, AT4G20980, AT1G08940, AT1G02890, AT4G25160, AT1G66345, HCF106, AT4G36270, GSTL1, AT1G78150, TAF14, AT1G70470, AT1G63100, AT1G51320, AtATG18a, TGA3, ATS,
TPR8, AT3G26350, ATG8E, AT5G47940, AT1G49250, AT2G01680, TCP2, NF-YB11, AT3G51340, AT2G20100, AT1G28695, AT3G29130, AT1G15385, AT5G49448, AT5G52660, AT2G29870, AT4G36790, AT2G37730, CCOAMT, AT4G33666, KEU, AT1G20770, ATP-PRT1, ASN1, AT1G54200,
AT3G23360, MC3, AT2G16535, DOG1, AT5G06890, CIPK9, SPT16, AT3G55566, ACO1, AT2G27090, AT2G16595, ERD3, AT4G24015, AT4G34950, AT1G04960, AT3G01435, GRXS17, MTR4, AT2G30230, FLA9, AT1G28080, AT2G18480, MPK18, AT5G35890, WRKY72,
AT1G14300, AT1G61960, QUA3, AT5G05360, AT5G48270, AT5G07230, AT3G53440, AT1G29740, SNRK2.10, NAGS1, AT2G18780, AT5G48470, AT1G78930, SAG24, MTPA1, AT3G42630, AT3G46920, AT5G44830, ELF4-L2, AT1G68160, AT1G51620, AT5G16800, AT5G43460, SKIP5, ADA2A,
PAC1, AT2G27320, AT4G29790, AGL97, AKR4C11, AT3G13277, AT2G33051, AT5G66390, RIN4, AT1G19290, AGD4, PAB6, LCR81, AT3G01340, AT3G61420, bHLH34, PUM19, UBC33, AT1G33350, AT2G29800, AT2G20590, AT5G46080, AT1G34095, AT4G01330, AT5G20447,
AT4G02055, AT1G23120, SUT4, MRE11, AT3G58300, STP6, AT2G29605, WRKY45, RAB1A, AT3G49140, DIS1, AGL54, TRX-M4, AT4G03290, AT5G38790, AT5G42470, AT3G01360, AT3G59500, AT5G38170, AT3G59300, AT5G20810, PWP2, AT5G14430, AT1G75717, AT5G61390,
AT4G25290, SIM, AT2G32000, NAC042, ARFB1A, TPS5, AT3G27860, AT1G78995, AMT1;1, AT1G68270, AT4G39320, MIR156g, AT4G36580, sks3, AT5G60548, FAD6, AT5G67265, AT4G36520, AT5G63040, EMB3120, AT1G26970, BRH1, AT4G31440, AT4G34140, UBC20,
AT1G17500, FH, BFT, AT2G45250, GSL04, AT3G23160, AtIPCS1, GATL3, AT1G23440, AT3G54625, AT1G17160, BIM3, AT3G30730, AT5G25030, GOX1, FAR6, SHA, AT5G51980, SR34, PDCB5, GGT2, ABCC7, AT2G30810, AT5G42070, AT1G62210,
AT3G52620, AT1G36942, PHT1;4, AT1G18180, AT1G19200, AT5G09630, AT3G04310, MIR394b, PMI2, MIR166g, AT3G45090, AT5G35560, MSH2, AT1G49010, AT1G16770, AT2G26690, AT4G15270, AT1G47946, SGT, AT4G03450, AT1G21500, TCP17, AT3G05980, ATL63, MIF1,
GA20OX1, AT5G49680, AT1G70030, AT5G59845, UMAMIT35, AT5G22890, APK2A, AT3G22030, AT5G22020, AT5G53220, GAD4, SPK1, SYCO ARATH, YLS9, TPI, ABC4, AT1G13190, scpl35, ABCA5, AT1G28020, AT2G39590, AT5G54010, AT5G60580, AT1G72530, AT4G22740,
CB5-E, AT4G38340, STY8, AT5G15180, AT3G01326, AT1G30250, AT5G13720, AT3G15740, AT1G18680, ENA, SPP, AT5G43211, GSH1, AT2G45412, PDCB1, AT2G40270, AT4G00600, WIP1, DGK5, GRF3, DND1, RHB1A, AT4G15563, AT2G16020, UMAMIT11,
AT1G75810, AT2G37400, AT1G78400, NSL1, GGH1, AT2G41360, AT4G18970, VRN1, AT5G57035, AT5G26630, AT1G68330, AT1G31910, THH1, AT3G14670, AT5G37420, AT3G58060, AT4G02010, AT5G56075, AT1G02660, HIR2, AT4G10500, SGP1, D27, AT1G10000, RLP35,
VAL3, PAP10, AT4G34310, AT5G58400, HO2, ANNAT1, AT3G51140, AT5G21080, AT3G61180, LCR62, AT5G41510, LOG2, D6PK, bHLH38, AT5G06180, CB5-D, AT5G03220, AT2G27535, AT2G43500, AT3G55573, AT3G19970, DCP5-L, TRM34, AT3G42148, AT1G75290,
LBD2, TOR1, AT3G52530, AT1G80620, AT3G13820, AT2G02590, UBC28, AT5G36260, RLP29, CID5, AT1G08900, AT3G08680, AT5G22560, AT5G39840, AT1G79980, AT1G77090, HINT3, AT5G52880, NAC096, YAB5, AT5G54531, AT1G28510, AT4G19610, AT2G40820, AT2G04066,
SNL4, POLD3, APR2, AT4G30130, EGL3, SAP5, AT1G63480, AT5G08390, AT2G41835, AT1G43330, CARA, AT2G17930, MS2, ACX3, AT1G15230, AT1G14060, NHL25, AT3G30805, AT1G43810, AT5G54540, AT3G46390, AT5G06030, AT1G67150, MIR447a, AT5G53800,
SOFL1, AT1G80870, AT3G04050, PIP5K4, PPa4, TAS3, FUM1, AT5G20736, AT2G34585, HPT1, AT2G16360, AT3G18580, CEN2, ACR6, AT5G17130, AGL104, RKD5, AT1G02990, UKL2, GPX2, TT4, CYP72A7, DYT1, AT5G48060, AT5G47710,
AT5G12950, AT3G47341, AT4G11177, AT1G67460, AT5G16520, ARP8, MIR319b, AT1G73970, AT2G19680, MLP31, RAP2.2, UGT71C2, AT1G33470, AT3G19240, AT1G46840, AT5G57340, HIPP22, GALS2, AT1G25500, AT1G49170, AT4G24100, AT2G05510, ARABIDILLO-1, AT5G40700, AT3G22968,
AT1G15970, sks12, AT2G25370, AT3G27270, AT5G01320, AT4G34035, AGT2, AT5G46025, AT2G37435, ARFA1F, GolS6, AT5G16030, AT1G77122, CYP78A5, AT4G27250, BIO1, AT1G12938, AT2G17830, AT4G00585, AT2G24670, ARPC4, AT5G52552, LTI30, AT4G16140, BPC2,
AtIPCS2, AT5G18362, EXO70D3, MIR827, AT3G09160, AT1G03743, AT5G36230, AT1G21070, AT1G78730, NIT3, PFK5, AT1G21590, DOF2.4, AT3G28420, CLV2, AT4G19390, AT5G49525, AT1G29120, AGO6, AT5G60380, AT5G03060, AT1G61260, AT1G12390, AT3G20850, QUA1,
AT4G20230, AT5G20950, AT1G23650, Tic20-I, AT1G09310, HOL1, AT2G18330, HEXO2, PLL1, VSP2, GONST2, AT2G47500, AT4G28397, AT1G58025, AT4G18650, AT3G53580, SSP5, HPL1, SCRL11, AT1G24485, AT4G15670, AT4G40042, AT3G05165, AT1G14455, AT4G30993,
AT3G27570, AT4G00893, AT5G35430, AT2G40260, MYB92, AT3G41768, AT1G04555, AT4G27415, AT4G21926, AT5G07570, MES17, HYH, ENODL22, AT1G21680, SK2, SCRL12, AT4G22635, AT2G29040, AT2G28200, TNO1, AT5G16590, RBR1, GAUT4, MSH1, PLP8,
GH9B18, AT5G59105, AT5G44283, AT1G60590, AT2G37700, AT5G63930, AT1G02610, AT1G32120, AT5G65340, EMB3123, CPK31, FIS1B, sks14, ARR4, AT5G64341, AT1G11175, cPT8, AT4G23500, PUR5, AT1G29210, AT4G30880, AT2G16019, CYP702A6, AT4G24200, SYP41,
GH9B16, ATL5, AT1G46912, SYD, c-NAD-MDH1, PP2C52, G6PD1, AT1G64142, AT4G02310, MLS, AT5G53540, AT3G50123, AT5G47229, AT4G02005, NET1B, AT5G46580, AT1G06880, FLA16, EXPA7, MRL7, IREG3, AT3G48131, AT1G65370, AT2G38180, AT5G50180,
AT3G16552, AT5G67490, AT3G09020, AT4G10280, SUS3, CYP71B28, AT1G17300, HKL3, LCR11, SR1, GLIP6, AT2G20595, AT1G61770, AT1G06030, AT3G04480, AT2G16250, AT3G02250, AT4G01328, AT1G33415, AT1G15620, HUA2, AT2G34315, AT1G75090, PAPS2, AT5G48510,
AT1G65810, HON5, AT5G19430, AT1G57760, AT2G33205, GalAK, AT2G36500, DA1, AT5G43740, AT5G10390, AT3G45500, AT4G00238, AT2G41090, AT3G13223, AT5G04830, COP1, AT5G18470, AT5G40020, AT2G43260, AT3G04485, AT4G15120, AT5G44840, AT3G55580, MIR852, AT3G50120,
AT3G14280, TROL, AT3G07010, AT3G07790, AT4G05265, AT2G04650, AT5G19420, AT3G22142, AT2G33890, PRF1, EER5, AT2G25530, LGT5, MBP2, AT2G32030, XF1, AT4G02120, AT5G53880, AT1G65720, AT3G46870, MIR169a, AT4G14260, IBR10, AT3G04360, AT4G38980,
TSA1, AT1G74680, AT2G18940, AT1G27070, AT2G05760, AT2G04690, AT1G30750, EXL6, AT5G08690, WRI1, AT5G15140, AT1G51730, AT4G09060, AT1G33010, AT1G30016, AT5G37010, AT1G49100, AT3G28670, MIR159c, AT3G26760, AT3G04732, AT1G16430, AT2G41150, AGL75, CBL9,
AT2G41620, SEC5A, AT1G55360, AT5G52270, AT1G61910, AT3G22970, AT5G03920, CYP71B6, AT1G56020, LSH2, AT5G11020, AT1G76210, bZIP1, AT3G47380, KP1, AT1G26740, APK2B, RAP74, GSR 1, FLA18, ATK4, AT3G53611, COP9, DEX1, AT3G53402,
CSLA03, BFN1, AT4G10465, AT2G02640, GPX6, AT1G22600, FLA3, UMAMIT43-psi, AT1G77400, AT5G40595, AT5G28150, PRMT1A, CYP715A1, HGO, ABCG20, AT5G07225, SK 11, NUDT8, AT4G29390, FBA2, BMY3, MYB81, AT5G64572, AT3G45570, AT1G71980,
AT5G35930, AT1G09740, MIR169n, MSH5, AT4G22630, AT1G16840, AT1G42190, AT3G52470, AT5G64870, AT1G54870, RGF3, AT3G05746, AT2G28330, AT5G17910, EIF3G1, AT2G14660, AT2G25500, PAP19, AT3G46990, AT3G60260, AT3G25233, RR3, AT5G62560, AT2G22960, CIP7,
EDR2, ARF16, AT4G38950, AT2G01810, AT2G44000, CBSX3, AT5G38960, AT5G20100, ILR1, AT5G38160, AT5G35470, AT1G51200, ATMAP65-6, SPA4, TPS1, AT3G09980, SUV2, AT1G74870, AT4G40080, LUL3, AT4G18930, RHL2, AT2G25590, AT1G73900, DGD2,
AT3G53740, AT4G19925, CDSP32, AT1G55220, AT5G10210, MYB85, AT1G18830, AT3G51280, AT4G10955, AT3G48820, AT3G15111, NRT2.7, AT1G51430, AT5G40945, PAT1, CYP707A2, HFR1, RIC2, RPP4, IQD23, AT3G17120, PHT4;3, AT2G16030, ACR10, AT2G44280,
AT1G51080, AT5G11280, AT1G33475, AT5G03990, JAX1, VIIIB, B ALPHA, BASL, PGDH, AT4G02250, RSY3, AT2G40400, GRIK2, AT3G10350, AT2G16490, BIOF, AT4G19950, AT4G13840, AT3G03550, AT1G55160, RDM1, FMO GS-OX1, AT2G36630, EDM2, AT1G06550,
AT4G31450, NAC071, FMO1, AT1G15030, AT1G22540, SYN2, AT2G17940, AT4G21366, OXP1, AT3G44510, AT2G38630, AT5G46680, AT1G11200, AT3G01750, GlcNAc1pUT2, AT3G51760, AT2G22155, AT2G33950, ITPK1, PSD2, HVA22J, SEC, AT3G58330, AT3G12390, AT1G44990,
AT1G51055, AT2G42700, CAD1, AT3G51290, AT1G30800, AT2G13660, AT3G17410, AT5G03250, AT1G22800, PIN3, AT4G18596, MIR169e, AT2G03690, CNGC13, RABA5d, SBPASE, LEA18, AT3G42628, AT2G32150, AT4G15790, AT2G16340, AT1G66510, AT1G48570, AT3G27600, IRX6,
AT3G10200, AT1G09170, AT5G03440, AT2G37880, COPT2, PTAC13, AT3G12460, SDG40, AT2G13500, emb2170, AT5G18970, AT1G12160, AT1G67360, AT4G09810, FRS7, AT1G02210, AT2G37810, AT4G14100, AT5G02220, AT1G11220, AT2G35450, ATLIG4, NLP1, TLP5, SLY2,
AT5G26610, SWI2, AT5G38344, MIR395a, ATL4, LAX2, AT4G35510, AT1G30720, AT1G37113, DEG13, MYR2, GGPS3, ATRBP45C, AT2G44010, AT4G06688, AT5G09710, GSTF5, AT2G38030, AT2G40390, G6PD5, LCR33, AT5G16110, AT4G03380, TASIR-ARF, AT4G14251,
AT1G13195, AGO9, RD19, AT3G53840, HK5, AT5G40970, AT5G19540, AGAL2, GIL1, AT2G03850, NLP7, LCR53, AT4G29950, AT4G27640, AT2G17525, AT1G64100, AT4G08850, AT1G78750, WRKY55, MES16, C/VIF2, XBAT33, AT2G15128, HXK1, MGT9,
AT5G13200, BEE2, RPI2, MIF2, AT5G42635, AT1G70480, PHL1, AT1G27260, PDF1.2, CPK34, AT1G21380, AT4G03115, AT3G26922, MAP65-4, FRO2, CAK4, AT1G12730, AT4G02660, AT1G47350, AT5G49870, AT1G69485, AT1G49840, CYP72A9, AT2G25920, CDR1,
MO1, MIR832, AT2G33350, AT2G03490, AT4G23470, AT5G17262, AT2G26190, AT3G19910, AT5G03330, CYCD6;1, SOB3, AT5G05640, AT1G74458, AT1G30050, AT5G01160, AT4G12380, AT5G48240, AT1G64140, AT5G40855, AT1G05380, AT5G49200, HVA22C, PAP5, AT5G65740, AT1G28530,
NCED9, LST8-1, AT2G19240, CUL1, GAUT14, AT3G10530, AT1G69160, AT1G53180, PEPKR1, AT3G43590, GLR1.3, CYSD1, AT1G79190, AT1G16445, AT4G13190, AT3G07910, TBL4, UPS5, AT1G32520, FAR4, RK1, AT1G23410, AT1G36150, HSP60-3A, RGLG4,
AT1G80930, AT3G27040, CPN20, AT5G23840, AT4G10510, AT2G29930, TPPB, AT3G22050, GUS1, AT5G44568, HTB9, AT3G45620, AT2G20110, ATMYC1, AT5G16040, ZIP1, BON3, RKP, AT4G19430, AT2G28540, NTMC2T4, AT3G11290, AT1G20735, AT2G47710, AT2G26800,
AKN2, AT4G30490, AIL7, AT1G64618, ENODL4, LHT2, AT1G27000, STO, AT2G03570, AT3G19235, AT3G42150, AT1G23890, AT4G01455, TSL, AT2G26860, AT1G43020, AT5G17340, TCP10, FUS6, AT1G72160, WRKY33, RR22, HAP2, AT1G73120, AT4G10390,
MYB63, ATBETAFRUCT4, AT3G15534, AT1G66000, AT1G73610, MUB5, RGXT1, AT1G21320, BGAL8, AT4G05340, NUDX23, AT3G25660, AT5G41992, AT1G19373, AT5G43455, AT4G09950, AT5G55125, AT1G63105, CSLG2, AT3G03930, AT5G44575, AT2G44370, EXO70B2, GMI1, AT5G64500,
AT3G04760, AT1G13680, AT5G50460, AT1G48325, AT3G03776, AT4G22235, AT3G47660, 4CL5, AT5G41605, TBL30, ATB' DELTA, AMT1;4, AT1G51810, AT2G33520, RFNR2, AT1G77093, AT1G29140, AT5G35200, AT5G64780, LpxD2, MAPKKK19, AT1G48745, TDT, LRX2, AT3G28780,
AT4G03827, AT1G10330, KCS18, VTI13, JAZ10, TIP, PI4K GAMMA 7, AT3G05000, MIS12, AT1G57720, TRFL9, AT1G60370, SLAH4, TEL2, AT5G22070, AT2G43560, AT1G09480, AT2G37820, AT4G09490, AT2G20562, AT3G30841, BBX13, AT5G60140, AT1G26170, AT2G44130,
CHX6A, AT3G48510, COR47, AT1G08670, AT1G68185, AT5G40490, AT3G17460, VPS25, PTI1-4, AT3G56250, SCRL2, AT1G34010, AT4G30470, AT1G61470, AT1G66820, AT3G10910, AT3G54040, AT1G18980, AT4G31290, BAM4, AT4G19500, AT5G47440, AT3G45245, AT3G07350, AT3G13980,
LAC14, HTA7, AT3G59950, GATA14, VATG3, AT2G28270, NAC086, AT1G68660, AT2G19385, AT1G23500, RFL1, AT2G22370, PAG1, AT4G30630, GDPD6, PRMT4A, PP2-B1, AT5G07730, AT2G37840, AT5G05910, TIC21, AT3G29830, CHX23, ZF1, AT1G16670,
SUC2, CYP97A3, AT1G16905, NUDT11, AT3G49200, SPX1, RBL14, AT2G30720, AT4G25620, AT1G55070, AT4G11750, OCT6, SYP125, AT5G53592, MYB12, AT3G10880, ATPI4K ALPHA, SYTC, AT4G32130, DFD, AT4G14368, AT3G48425, ACA10, AT2G27430, AT5G45780,
AT4G12680, AT4G08380, SCPL51, AT5G23908, AT2G26680, AT5G41170, AT2G45750, ACAT2, ECT5, AT3G12430, AT1G23074, AT4G15940, AT2G27480, CYP707A1, MIR399a, AT1G68670, TBL12, RR24, AT1G74570, AT3G41761, WNK8, PME2, AT1G75620, AGL71, AT3G17680,
AT1G15770, AT2G39851, EXPA15, ENODL20, AT5G27230, AT5G18150, U6acat, AT1G26380, ATSLY1, XYP2, INT2, NAP57, AT5G45620, AT5G37570, AT1G67820, AT2G34150, DWA1, PRA1.F4, SPX3, AT5G06740, AAE14, CRK, NAC100, AT1G79290, AT5G59860,
AT1G30670, CRTISO, AT1G05970, IQD19, NTMC2T6.1, AT5G57580, AT2G15560, HSFA1E, AT1G54575, CAT2, MYB0, AT1G69790, AT4G29370, MYB32, AT1G20925, AT4G08151, AT1G13605, AT3G52060, AT1G65990, AT3G24210, AT1G62410, IDD16, NAC093, DPE1, AT2G31480,
SK3, AT4G33310, AT3G44630, AT4G26810, AT5G47510, AT5G58950, NRP1, IDD4, AT1G19260, GSTU2, AT5G14080, EIF4B1, AT3G30320, ROPGEF14, AT4G12825, SVR3, PUB15, YUC9, SCL5, CHR8, AT2G39860, AT1G49280, AT3G21980, AT5G28320, AT3G46840,
AT1G35780, ASD1, CYP71B25, CYN, NRT2.2, AT3G51930, AT1G35183, VPS9B, BGAL12, AT3G28925, AT1G29200, AT5G35475, LHT1, DGK1, AT3G05470, ZW18, CYP71A14, TDX, AT1G61180, FVE, AT1G56090, ATBET12, AT1G68490, AT4G11560, AT4G00305,
PDLP7, EIF4B2, AT3G44171, AT3G16200, COB, AT1G16705, BLH3, AT4G39690, AT1G09110, AT1G66810, AT4G36610, AT2G39790, AT1G68300, ARO3, AT4G28140, CEF, AT2G45120, AT4G22640, ARP4A, AT3G47200, CYP709B1, AT3G09975, TPK2, EXO70H2, HEMA1,
AT1G36510, AT4G01240, VAMP724, AT5G24320, AT4G37175, AT4G31790, AT3G32940, AT2G21820, AT3G05425, PXY, AT2G20722, WOX8, AT4G02405, AT3G11470, FBA4, bHLH121, LBD11, AT3G23570, AT1G62820, AT5G42350, AT5G07310, AT5G04080, DWF5, AT2G01023, AT4G00560,
TUA5, LON3, TBL18, AT5G17160, AT5G56240, AT1G31960, PHT4;2, ABIL3, HIT3, ACT8, AT2G22821, AT5G15560, AT2G42650, AT3G46950, AT5G64880, AT5G11660, AT1G27213, BAP2, AT1G16858, NRAMP3, AT1G62870, AT5G10890, AT4G09630, QQS, AT4G18320,
AT1G30300, AT2G38390, AT5G20860, SFH12, SP1L4, GRF9, AT1G54550, AT1G70280, AT4G03140, MPK5, AT5G14500, AT3G28850, AT2G15220, AT1G56612, AT3G27210, ENODL5, PEPR2, LNG1, LYM3, AT1G55760, IRX12, WPP3, AT4G28350, CPK15, AT3G07820,
GDH1, AT5G60190, AT1G01310, AT5G16070, AT5G58830, AT2G23390, UBC17, AT4G30260, NUA, AT5G42223, AT1G55700, ADT2, AT5G44300, KUP3, AT2G42835, AT5G53905, AT3G43890, AT3G11180, AT2G20721, ZFP1, AT1G04970, AT1G34440, TOP1ALPHA, scpl48, AT2G27390,
ABCG16, AT2G24370, PME1, AAPT1, ARFD1A, AT5G26290, FANCM, AT3G10630, AT5G52380, FMO, TRFL1, AT1G77620, AT3G47170, AT3G19610, AT3G09032, AT4G29110, AT5G10570, AT5G02850, AT3G22470, SRS3, AT2G46490, PIP2;8, AT3G18210, SDD1, AOX1C,
AT5G10710, AT4G03580, AT5G26840, HK3, AT3G43710, AT2G26270, AT3G54730, MSD1, CYP94B2, MCM3, AT1G51820, AT3G03430, PP2-A11, AT1G54410, scpl1, AT5G16130, AT3G26920, CLASP, AT5G64342, SIS3, AT2G40230, ATBRXL2, AT4G14200, AT4G20860, AT3G23330,
AT2G24205, AT4G27340, AT3G21600, AT5G06440, AT2G03630, AT3G43660, AT5G51845, AT3G24180, AT5G24100, AT2G22201, AT3G57785, AT1G65110, AT2G36330, AT4G13615, AT5G02180, AT2G40316, AT3G28690, AT1G65010, AT2G25770, AT2G30020, AT5G18850, AT2G40980, AT4G18840, PBD2, AT1G35537,
GL2, AT5G38580, AT2G17110, AT3G51130, AT4G31615, EHD1, AT5G63130, CRD1, AT3G07185, AT1G05990, AT5G09672, AT1G25230, AT4G27585, AT3G45720, AT5G53270, AT1G70581, AT2G41710, IMS1, AT2G38450, AT1G80610, AT5G41774, CYP708A2, AT5G02080, ATH9, MC7,
ACLA-3, CIP4.1, AT5G51920, iPGAM1, AT1G69252, AMP1, scpl21, NPC4, AT5G57640, AT3G29431, GSTF3, AT5G42760, APE1, CYP71A26, PARVUS, AT1G12100, MIR169h, AT5G45950, AT3G60420, MC8, AT3G49400, AT2G24395, MIR169k, AT1G55770, PGSIP4,
YUC10, AT3G22060, AT3G10912, AT4G37295, AT2G12557, AT5G44690, TPPD, AT3G17370, NADK1, AT3G22430, CYCD5;1, ERF104, AT1G09410, ZIP2, UBQ7, FAMT, AT4G29890, AT4G37250, AT3G63320, AT4G33900, AT3G60980, AT1G73600, ATRPAC42, AT4G38050, LTL1,
AT3G29034, AT5G23650, AT4G15690, AT4G14548, AT1G33170, GATA26, AT3G50340, AT1G73130, GLR3.4, MAC3A, AT3G59845, AT1G51290, AT1G64235, AT2G40233, AT2G37950, AT2G04400, AT1G53420, AT5G25850, AT1G14550, AT3G63230, AT5G19025, SIP2;1, SPR1, AT2G41330, AT5G38640,
CYP707A3, AT4G18280, AT1G28240, NERD, AT4G05230, AT4G10880, MEE20, AT5G63135, AT3G25600, AT4G20420, AUG1, AT1G07485, HAC12, AT3G10250, AT1G33050, ATOBGM, AT3G49410, ELP6, TBL42, AT1G20370, EEL, WRKY29, AT3G62380, AT2G22482, AT3G51110,
AT1G15450, TOM1, CRF11, MIR853, MEE26, AT3G51750, CLE43, AT5G03995, AT1G03710, BGLU36, AT3G15395, AT2G25735, SDE3, ZF2, AT1G62975, AT3G28370, AT3G57400, AT1G14180, AT2G42490, GDH3, AT3G16510, AT1G78560, AT1G67660, TRI, CKI1,
AT1G24147, AT4G32000, AT2G35384, AT3G11150, AT4G39680, AT2G07120, AT1G23160, AIR9, emb1129, AT4G22830, RBCS1A, AT4G11985, AT1G67920, EDA30, AT5G10020, AT3G42950, MIR169c, AT5G46960, AT1G49310, AT2G20410, AT3G58290, IAA28, AT5G56325, MYB62, AT1G28770,
TRM17, AT4G00234, MIR858a, AT4G17790, Phox3, COBL1, AT4G01703, AT2G22320, AT3G53400, MAP1C, AT2G04500, THO1, AT2G46940, AT1G46554, ALL1, AT1G62070, AT5G18920, AT1G47410, GUS2, PGSIP7, AT2G38780, AT3G46690, AT4G35710, AT2G26450, AT2G11522,
AT5G02940, KAT2, CAL, AT5G24240, AT3G63220, ACR4, MYB57, AT3G19055, MPK17, ELF8, LPAT3, TBL37, AT3G43148, AT3G10320, AT5G14680, ROPGEF1, PAP26, AT1G14590, AT1G01305, HBP5, CLPS5, AT1G30880, SDE5, PLC4, AT5G33406,
COG0212, CBP60G, AT1G49032, FAH2, AT3G25400, AT5G61950, AT5G25040, SOL1, BET10, AT1G66245, AT3G17380, MAC5B, AT2G46460, AT2G32020, MCA2, AT3G23370, LPPbeta, RMI1, HB18, AT4G16770, AT1G65240, AT1G60340, UMAMIT33, AGP16, GALS3,
GA3OX3, TRM30, YUC1, AT3G04440, AT1G26798, RHM1, UGE2, UGT76E11, QKY, AT2G17140, AT5G61530, CAT6, AT3G43432, EMB3129, OEP80, PLL2, CPK32, PATL1, AT4G08780, MEE49, AT5G61520, AT2G30740, AT2G39320, AT3G60490, MGP4,
AT4G25435, AT1G78260, AT1G34200, AT5G03970, CDC48B, AT4G02200, AT1G05730, AT4G15390, OXA1L, AT4G29400, TPS12, CCA1, AT1G45150, AT2G39865, PTAC6, AT5G53100, MIR822, AT5G13770, AT2G37990, OFP4, IAA2, AT1G27670, AT1G21395, AT1G37007, ARAB-1,
AT5G37790, EXO70H8, AT1G72960, AT1G49520, AT3G02220, UPF3, PTR6, TCP15, AT2G39950, AT2G42940, HDA9, AT5G03320, AT4G12065, PLP3a, AT1G55530, AT1G62181, AT3G29630, AT3G49115, MTM1, AT1G08005, AT3G46850, MAP65-1, AT2G39600, AT3G62110, AT3G53310,
AT2G27660, PDE135, AT3G06640, NF-YB10, SUVH6, AT2G34655, AT1G76740, DWF1, PHS2, AT5G26280, AT3G60810, PIRL7, DMS3, AT1G70944, AT4G23000, AT2G34530, CSLD4, OHP, XTH14, ASN3, AT2G46040, AT5G54100, MYB43, AT2G31440, AT3G06200,
AT1G27660, AT3G19230, AT2G01010, AT2G42150, ARI16, AT1G65250, UGT84A3, AT4G18590, AT3G28216, ENT7, AT1G64420, AT2G33300, GrxC5, AT5G53451, AT2G20930, NF-YB5, LPPepsilon2, AT3G59620, AT5G65750, AT1G65710, SPX4, XIE, FWA, PLIM2b, GDPD2,
AT1G44608, AT1G74350, RABA4C, WIH1, AT1G67328, GLUR2, TMN7, MIR157a, AT2G14860, AT1G52180, ACBP3, AT5G10770, AT4G28360, LIS, AT4G21745, AT2G25480, AT1G70050, AT1G05925

Family: G2like
Product: Homeodomain-like superfamily protein
GEO sample: GSM1925297
